Organism: Danio rerio
Source: Gene Ontology annotations
Aspect: biological process
Evidence codes: ISS sequence or structural similarity

Genes annotated directly (3):
- pgap3 (post-GPI attachment to proteins phospholipase 3): involved in, ISS
- mppe1 (metallophosphoesterase 1): involved in, ISS
- pgap2 (post-GPI attachment to proteins 2): involved in, ISS

GO term: GPI anchor remodelling
Any process leading to the modification of the GPI-anchor after its transfer and attachment to a protein.
Identifier: GO:0120574
Parent terms: is a protein maturation; part of GPI anchored protein biosynthesis
